Organism: Homo sapiens
Source: Harmonizome dataset GO Biological Process Annotations 2023
Set type: biological process
Association: gene-biological process associations from curated gene annotations
Measurement: association by literature curation

Genes (11):
- ADCY8 (adenylate cyclase 8)
- SLC5A5 (solute carrier family 5 member 5)
- CFTR (CF transmembrane conductance regulator)
- ADCY3 (adenylate cyclase 3)
- ADCY5 (adenylate cyclase 5)
- CREB1 (cAMP responsive element binding protein 1)
- AHR (aryl hydrocarbon receptor)
- ADCY6 (adenylate cyclase 6)
- ADCY2 (adenylate cyclase 2)
- ADCY1 (adenylate cyclase 1)
- GNAI1 (G protein subunit alpha i1)

Set: response to forskolin
Link: http://amigo.geneontology.org/amigo/term/GO_1904321
